Organism: Mus musculus (genes given as human orthologs)
Source: Harmonizome dataset MPO Gene-Phenotype Associations
Set type: phenotype
Association: gene-phenotype associations from phenotyping studies of knockout mice
Measurement: association by various assays depending on phenotype

Genes (177):
ADAD1, ADAMTS2, ADGRG2, ADIPOR2, AGFG1, AGO4, AGTPBP1, AK7, AKAP9, AKT1, ALKBH5, APOB, AR, ARHGDIA, ARL4A, ASPM, ATAT1, AURKB, BCL6, BGLAP, BRWD1, BTRC, BUB1, BUB1B, CADM1,
CAMK4, CATSPERD, CBX3, CCNA1, CCND2, CCNE2, CD59, CDK4, CDKN2D, CELF3, CENPB, CHD5, CHTF18, CIP2A, CNOT7, CPEB1, CREB3L4, CREM, CSF1, CSF1R, CSNK2A2, CSTF2T, CUL4A, CYP19A1, DAZ2,
DNAJA1, DYNLT2, E2F6, EGR1, EGR4, EHD4, ENO4, EPB41L2, ESR1, ETV5, EXO1, FANCC, FANCD2, FANCL, FHL5, FKBP4, FSHB, FSHR, FYN, GALNT3, GALNTL5, GAMT, GBA2, GGT1, GJA1,
GMCL1, GNRHR, GOLGA3, GTSF1, H1-7, HERC2, HIP1, HSF2, HSPA4, HSPA4L, IMMP2L, ING2, INPP5B, INSL6, JMJD1C, JUND, KATNAL1, KATNB1, KCNJ6, KDM2B, KDM3A, KIT, LHCGR, LIN28A, LIPE,
LRAT, M1AP, MAN2A2, MAP3K4, MCM9, MDC1, MEIG1, MLH1, MNS1, NKD1, NPC1, NPEPPS, NPHP1, NPHP4, NR2C2, NR5A1, NXF2, ODF1, OPRM1, PFDN5, PHF13, PICK1, PMS2, POLG, PPM1D,
PPP1CC, PRDX4, PRND, PRSS21, PUM1, QKI, RABL2A, RAD51C, RARA, RIMBP3, RLN1, RNF8, ROR2, RSPH1, RXRB, SCN8A, SEPTIN12, SGO2, SH2B1, SIRT1, SIX5, SLC26A4, SLX4, SOX2, SOX3,
SPAG16, SPAG9, SPEF2, SPINK2, STRBP, TAF4B, TAF7L, TARBP2, TBC1D20, TBPL1, TGFB2, TNF, TSN, TSSK6, TTLL1, UBE2B, UBE3A, UBR2, USP1, VDR, VHL, VPS54, YBX3, ZBTB16, ZFP42,
ZFX, ZGLP1

Gene list: oligozoospermia
disease cluster belonging to disease group reproduction (Genetic Association Database)
Link: http://www.informatics.jax.org/searches/Phat.cgi?id=MP:0002687
